GO term: thiamine pyrophosphate transmembrane transporter activity
Species: Xenopus tropicalis
Database: Gene Ontology annotations
Description: Enables the transfer of thiamine pyrophosphate a substance from one side of a membrane to the other.
Identifier: GO:0090422
Synonyms: thiamine diphosphate transporter activity
Parent terms: is a thiamine transmembrane transporter activity; is a organophosphate ester transmembrane transporter activity; is a quaternary ammonium group transmembrane transporter activity
Aspect: molecular function
Evidence codes: IBA biological aspect of ancestor; IEA electronic annotation

Genes annotated directly (2):
- slc25a19 (solute carrier family 25 (mitochondrial thiamine pyrophosphate carrier), member 19): enables, IEA
- slc44a4 (solute carrier family 44 member 4): enables, IBA
